Organism: Homo sapiens
Source: ChEA3 tissue library, lymphatic
Content: genes co-expressed with the factor in samples of this tissue

Co-expressed genes (300):
LA16C-431H6.6 IGKV3D-7 DNAJC19P5 GATAD2B IL1RN WHAMM EREG EIF3EP2 PHACTR2P1 FTLP6 AC005086.1 FBXL20 RP11-231P20.6 RP11-113K21.1 CD44 TRAJ35 DCAKD OR7A5 NDE1 REL RP1-128O3.5 RP11-662B19.1 RNMT B4GALT1 IGKV3-20
RP13-198D9.4 AMD1P3 RP11-101B14.1 ZFP82 RPL23AP55 AC131263.1 RP11-349G13.1 RP11-603J24.9 RP11-330L19.2 AC074338.4 RAD51AP1P1 VN1R65P AC073476.1 ANGPTL7 AC008074.1 NAP1L6P TPM3P7 RP11-1113L8.6 LRRC37A5P MTCO3P23 NFKB1 CCL28 RP11-162G10.1 TNIP3 AC125238.2
PCDHGB9P RPL21P123 HLA-U NDUFB4P3 IGHJ3 IGKV7-3 RP11-330M2.3 RPS15AP16 RPL21P136 RP11-382D8.3 MTND5P25 RP11-17P16.2 FCF1P7 AL590762.10 ZFP91-CNTF SRARP POLHP1 RP11-101B14.4 RP11-730A19.5 RPL7P17 CTD-2613O8.1 RP11-173A6.2 RPL13P4 AC069542.1 RPL12P21
RP11-55K22.2 RP11-568G11.5 COX6CP17 DPRXP4 DSC1 FMO8P RP4-800M22.2 RP11-769N21.2 ZMYND19P1 ATP5PBP1 KRT8P23 TRBV7-5 SNRPCP4 JARID2 RP11-677N16.1 CTD-2547L16.3 TRAJ32 RP11-365D9.1 CH17-224D4.2 SMR3B RP11-326A13.3 HECW1 CTD-2501B8.1 BOLA2P2 TACR1
GDF5-AS1 RP11-531F16.3 CLLU1 MTND2P19 MTRNR2L10 REDIC1 AC073072.1 RP11-269G24.7 RP11-1060J15.3 CTD-2218G20.1 RP11-14I17.1 AC008759.1 RP11-820K3.4 KAT6A ZBTB43 PROSER3 RP11-597M17.3 PRDM2 RP11-611O2.2 FAF2P1 PLET1 RP3-425P12.4 NECTIN4-AS1 KCNJ9 RP11-10D7.5
TNFSF15 MTRNR2L6 FOXP1 FLJ42102 MTCO3P44 RPS27P16 ZPLD1 CTB-179I1.2 HK2 RP3-425C14.6 CDCA4P1 AL353898.1 CLEC4GP1 AP1B1P1 IGHV6-1 COX6B1P5 DCLK3 MRPL53P1 NEFM FBXO28 C16orf95 RP11-766H1.1 MARK2P9 RP11-405L18.4 PLAGL2
OTUD4 RP11-358L22.2 SLC10A2 LRRC72 ARID5B MTCO1P4 B3GNT4 GJB7 IGBP1P1 RP11-62J1.3 MTCO1P6 DNAJB7 DYNLL1P2 RP11-330C7.4 OR4D10 FFAR4 DDX11L8 RPS3AP12 RP11-136I13.2 AL365202.1 TRPV3 RP11-568K15.2 GOLGA2P4 RP11-44D5.1 RP11-392O18.2
RP11-299J3.6 DUXAP7 AL022345.7 TXNL4B RP11-231N9.1 RP11-449H3.3 IGKV1-6 TUBB3P1 KMT2A SPATA32 RPL35P3 SIPA1L1 AP001052.1 MTND5P33 BNIP5 RP11-170N16.2 FNDC7 RP3-366N23.4 MMP19 AC004824.1 AC004824.2 CR1L DPY19L2P5 RP11-541E12.1 NT5C1B-RDH14
ZHX2 IGHV1OR16-3 RP11-506B6.7 SMAD3 CCNI TRAJ46 IL1B ANKRD30BP1 MTRNR2L2 ALX4 NT5CP1 RASL10B TRBV18 AC004953.1 PTPRO CFAP206 QRFP PPP1R26P1 RP1-261D10.1 HNRNPA1P35 ERC1 RP11-430L17.1 SYCP3 AC007919.19 ZNF747
HMGB1P20 PATL1 SLC25A6P3 CTA-276O3.4 C4orf17 SNX27 DHRS13 RP11-109N23.5 ANKRD31 BCORL1 AC090154.1 MTRNR2L7 MTRNR2L5 RP11-479I16.2 MTRNR2L11 RP11-288K12.1 RPS2P45 MAGOH3P CXCL5 RP4-744I24.4 ARB2BP MTND4LP7 FGFBP3 CROCCP5 PRRC2C
RSBN1 HIVEP2 RP11-18B3.2 BCLAF1P1 CDC73 IGHV5-78 AKR1B10P2 RP11-188C12.2 RP11-665C16.1 DMBT1L1 RPL13P6 PTK6 TRBV24-1 TRAV38-2DV8 GJD4 ZNF571 MIMS1 TRAPPC2 IQCF3 PRORY BTBD18 ATP5MFP6 RTBDN RP11-266I3.1 RSL24D1P11
PDLIM1P4 CTC-454I21.3 C7orf25 DDI2 RPL35AP23 ZNF483 TSEN2 YBX1P8 AKAP11 RPS16P5 LY9 RUBCN HSD3BP4 CD55 TRAJ2 PIWIL3 TRAJ29 DIO1 FPR3 DRC3 RP11-1174L13.2 OPN1LW KCNRG MXD1 STC1

Transcription factor: PKNOX1 (PBX/knotted 1 homeobox 1)
